Organism: Homo sapiens
Source: miEAA, miRPathDB GO Biological process mature

microRNAs (1):
- hsa-miR-21-5p

microRNA set: histone H3-K36 methylation
